Organism: Homo sapiens
Source: Gene Ontology annotations
Aspect: biological process
Evidence codes: IBA biological aspect of ancestor; IDA direct assay; IMP mutant phenotype; ISS sequence or structural similarity

Genes annotated directly (7):
- ADGRG6 (adhesion G protein-coupled receptor G6): involved in, ISS
- CEACAM1 (CEA cell adhesion molecule 1): involved in, ISS
- CEMIP2 (cell migration inducing hyaluronidase 2): involved in, ISS
- GLUL (glutamate-ammonia ligase): involved in, IDA PMID:30158707
- PPP1R16B (protein phosphatase 1 regulatory subunit 16B): involved in, IBA
- RHOJ (ras homolog family member J): involved in, IMP PMID:21628409; IMP PMID:30158707
- TSPAN18 (tetraspanin 18): involved in, IMP PMID:32694189

Shown not to apply (3):
- FGF18 (fibroblast growth factor 18): involved in, IDA PMID:16756958
- FGF16 (fibroblast growth factor 16): involved in, IDA PMID:16756958
- MIR23A (microRNA 23a): involved in, IDA PMID:27741223

Further genes annotated to more specific terms (59):
- ADAMTS9 (ADAM metallopeptidase with thrombospondin type 1 motif 9)
- ALOX5 (arachidonate 5-lipoxygenase)
- BMPER (BMP binding endothelial regulator)
- CLIC3 (CLIC family member 3)
- CREB3L1 (cAMP responsive element binding protein 3 like 1)
- DLL1 (delta like canonical Notch ligand 1)
- DSG2 (desmoglein 2)
- E2F2 (E2F transcription factor 2)
- EPN1 (epsin 1)
- EPN2 (epsin 2)
- FGF1 (fibroblast growth factor 1)
- FGF2 (fibroblast growth factor 2)
- FUT1 (fucosyltransferase 1 (H blood group))
- GHRL (ghrelin and obestatin prepropeptide)
- GHSR (growth hormone secretagogue receptor)
- HMGB1 (high mobility group box 1)
- IL10 (interleukin 10)
- ITGA5 (integrin subunit alpha 5)
- JAK1 (Janus kinase 1)
- JCAD (junctional cadherin 5 associated)
- JMJD8 (jumonji domain containing 8)
- KLF2 (KLF transcription factor 2)
- KLF4 (KLF transcription factor 4)
- MIR1-1 (microRNA 1-1)
- MIR1224 (microRNA 1224)
- MIR125A (microRNA 125a)
- MIR126 (microRNA 126)
- MIR138-1 (microRNA 138-1)
- MIR17 (microRNA 17)
- MIR18A (microRNA 18a)
- MIR19A (microRNA 19a)
- MIR20A (microRNA 20a)
- MIR221 (microRNA 221)
- MIR30B (microRNA 30b)
- MIR30C1 (microRNA 30c-1)
- MIR30E (microRNA 30e)
- MIR31 (microRNA 31)
- MIR329-1 (microRNA 329-1)
- MIR34A (microRNA 34a)
- MIR34B (microRNA 34b)
- MIR34C (microRNA 34c)
- MIR375 (microRNA 375)
- MIR377 (microRNA 377)
- MIR487B (microRNA 487b)
- MIR495 (microRNA 495)
- MIR92A1 (microRNA 92a-1)
- PDPK1 (3-phosphoinositide dependent protein kinase 1)
- PIK3CB (phosphatidylinositol-4,5-bisphosphate 3-kinase catalytic subunit beta)
- PKM (pyruvate kinase M1/2)
- S100A1 (S100 calcium binding protein A1)
- SEMA6A (semaphorin 6A)
- SMAD1 (SMAD family member 1)
- SYNJ2BP (synaptojanin 2 binding protein)
- TGM2 (transglutaminase 2)
- THBS1 (thrombospondin 1)
- TJP1 (tight junction protein 1)
- TNN (tenascin N)
- VEGFA (vascular endothelial growth factor A)
- ZNF354C (zinc finger protein 354C)

GO term: regulation of sprouting angiogenesis
Any process that modulates the frequency, rate or extent of sprouting angiogenesis.
Identifier: GO:1903670
Parent terms: is a regulation of angiogenesis
Regulates: regulates sprouting angiogenesis
Child terms with annotated genes: negative regulation of sprouting angiogenesis (29); positive regulation of sprouting angiogenesis (31)
